GO term: proton-transporting V-type ATPase, V1 domain
Species: Candidozyma auris
Database: Gene Ontology annotations
Description: A protein complex that forms part of a proton-transporting V-type ATPase and catalyzes ATP hydrolysis. The V1 complex consists of: (1) a globular headpiece with three alternating copies of subunits A and B that form a ring, (2) a central rotational stalk composed of single copies of subunits D and F, and (3) a peripheral stalk made of subunits C, E, G and H. Subunits A and B mediate the hydrolysis of ATP at three reaction sites associated with subunit A.
Identifier: GO:0033180
Parent terms: is a proton-transporting two-sector ATPase complex, catalytic domain; part of proton-transporting V-type ATPase complex
Child terms with annotated genes: vacuolar proton-transporting V-type ATPase, V1 domain (2)
Aspect: cellular component
Evidence codes: IEA electronic annotation

Genes annotated directly: part of, IEA (8):
- B9J08_001701
- CJI97_002363
- B9J08_005285
- B9J08_001893
- CJI97_005369
- CJI97_002554
- CJI97_000885
- B9J08_000867

Further genes annotated to more specific terms (2):
B9J08_002699, CJI97_002751
